# positive regulation of synapse assembly

Organism: Homo sapiens
Source: miEAA, miRPathDB GO Biological process mature

microRNAs (1):
hsa-miR-451a
